Phenotype: RP2sib neuron
Species: Drosophila melanogaster
Database: FlyBase phenotype annotations (phenotypic class, or the anatomical structure affected)
Description: Neuron developing from GMC4-2a, the first born ganglion mother cell differentiating from neuroblast NB4-2 (Bhat et al., 1995). Its ultimate fate is unknown, but can be distinguished from its sibling motor neuron, RP2 (FBbt:00001453), by lower expression of markers such as the membrane protein recognized by monoclonal antibody 22C10, eve (FBgn0000606), or ftz (FBgn0001077).
Identifier: FBbt:00001454
Synonyms: 4-2a2; RP2/sib
Parent terms: is a RP neuron; is a NB4-2 lineage neuron; is a larval CNS neuron

Genes whose perturbation gives this phenotype (25):
- CycA (Cyclin A): CycA<04335> PMID:10331986; CycA<C8LR1> PMID:16139215
- Delta (delta): Delta<9P> (somatic clone) PMID:19782677; Delta<X> (germline clone) PMID:10545245; Delta<M2> (germline clone) PMID:10545245; 1 more
- Egfr (Epidermal growth factor receptor): Egfr<f2> PMID:9693134; Egfr<f4> PMID:9693134; Egfr<f7> PMID:9693134; 1 more
- Galphai (G protein alpha subunit i): Gαi<P8> PMID:12925708
- gsb (gooseberry): gsb<hs.PBH> PMID:10631185; gsb<unspecified> (ectopic) PMID:10631185
- insc (inscuteable): insc<22> (somatic clone) PMID:19782677; insc<22> PMID:10212148; insc<22> PMID:9637687; 1 more
- jumu (jumeau): jumu<L70> PMID:10887088
- kuz (kuzbanian): kuz<k01405> (somatic clone) PMID:19782677
- mam (mastermind): mam<44> PMID:10331986; mam<10> PMID:9550718; mam<44> PMID:15082547; 3 more
- N (Notch): N<unspecified> PMID:10545245; N<int.hs> (ectopic, heat sensitive) PMID:10534619; N<55e11> (somatic clone) PMID:19782677; 2 more
- numb (numb): numb<4> (ectopic, germline clone) PMID:10534619; numb<2> (ectopic, germline clone) PMID:10534619; numb<2> PMID:9550718; 7 more
- pdm2 (POU domain protein 2): pdm2<Δmiti.Hsp83> PMID:8050358; pdm2<Δmiti.hs> (heat sensitive) PMID:8050358
- pins (partner of inscuteable): pins<P62> PMID:10693757; pins<P89> PMID:10693757; pins<P89> PMID:12571286
- Ppt1 (Palmitoyl-protein thioesterase 1): Ppt1<A179T> (embryonic stage 12, increased number) PMID:21203506; Ppt1<S77F> (embryonic stage 12, increased number) PMID:21203506; Ppt1<S77F> (embryonic stage 11, increased number) PMID:21203506; 1 more
- Rca1 (Regulator of cyclin A1): Rca1<03300> PMID:10331986
- robo1 (roundabout 1): robo1<4> PMID:11688564
- sim (single-minded): sim<8> PMID:11688564; sim<9> PMID:11688564; sim<2> PMID:11688564; 1 more
- sli (slit): sli<GA20> PMID:11688564; sli<unspecified> PMID:11688564; sli<2> PMID:11688564
- slp1 (sloppy paired 1): slp1<hs.PC> (ectopic) PMID:10631185
- slp2 (sloppy paired 2): slp2<hs.PC> (ectopic) PMID:10631185
- spdo (sanpodo): spdo<G104> PMID:9550718
- stg (string): stg<6> PMID:10331986
- Su(H) (Suppressor of Hairless): Su(H)<8> (germline clone) PMID:10545245
- vnd (ventral nervous system defective): vnd<6> PMID:9832511
- wg (wingless): wg<l-8> PMID:10631185; wg<hs.PN> (ectopic) PMID:8787765; wg<l-17> PMID:10631185
